Organism: Xenopus tropicalis
Source: Gene Ontology annotations
Aspect: molecular function
Evidence codes: IBA biological aspect of ancestor; IEA electronic annotation

Genes annotated directly (1):
- gmds: enables, IEA; IBA

GO term: GDP-mannose 4,6-dehydratase activity
Catalysis of the reaction: GDP-alpha-D-mannose = GDP-4-dehydro-6-deoxy-alpha-D-mannose + H2O.
Identifier: GO:0008446
Parent terms: is a hydro-lyase activity
